microRNA set: MEGF9
Species: Homo sapiens
Database: miEAA, NPInter mature

microRNAs (86):
hsa-miR-4319 hsa-miR-1297 hsa-miR-551b-3p hsa-miR-20a-3p hsa-miR-494-3p hsa-miR-190b-5p hsa-miR-877-3p hsa-miR-205-3p hsa-miR-329-3p hsa-miR-1251-5p hsa-miR-181c-3p hsa-miR-488-3p hsa-miR-517-5p hsa-miR-489-3p hsa-miR-526a-5p hsa-miR-497-3p hsa-miR-577 hsa-miR-761 hsa-miR-520c-3p hsa-miR-495-3p hsa-miR-4273 hsa-miR-2278 hsa-miR-518e-3p hsa-miR-573 hsa-miR-1910-5p
hsa-miR-4267 hsa-miR-455-3p hsa-miR-519a-3p hsa-miR-543 hsa-miR-518d-3p hsa-miR-3119 hsa-miR-522-3p hsa-miR-181b-5p hsa-miR-106a-3p hsa-miR-2117 hsa-miR-519c-3p hsa-miR-320d hsa-miR-3121-3p hsa-miR-323a-3p hsa-miR-1827 hsa-miR-570-3p hsa-miR-523-3p hsa-miR-26b-3p hsa-miR-518c-3p hsa-miR-203a-3p hsa-miR-20b-3p hsa-miR-320c hsa-miR-3148 hsa-miR-30d-3p hsa-miR-30e-3p
hsa-miR-144-3p hsa-miR-181d-5p hsa-miR-135b-3p hsa-miR-30a-3p hsa-miR-362-3p hsa-miR-513a-3p hsa-miR-3201 hsa-miR-320a-3p hsa-miR-17-3p hsa-miR-548s hsa-miR-150-3p hsa-miR-125a-3p hsa-miR-4262 hsa-miR-320b hsa-miR-3074-3p hsa-miR-4465 hsa-miR-222-3p hsa-miR-1185-5p hsa-miR-4307 hsa-miR-30c-2-3p hsa-miR-7-2-3p hsa-miR-645 hsa-miR-125b-1-3p hsa-miR-940 hsa-miR-135a-5p
hsa-miR-501-3p hsa-miR-518f-3p hsa-miR-519b-3p hsa-miR-190a-5p hsa-miR-221-3p hsa-miR-30c-1-3p hsa-miR-181a-3p hsa-miR-425-3p hsa-miR-26a-2-3p hsa-miR-136-3p hsa-miR-767-3p
